Organism: Gallus gallus
Source: Gene Ontology annotations
Aspect: biological process
Evidence codes: IBA biological aspect of ancestor

Genes annotated directly (1):
- GINS1 (GINS complex subunit 1): involved in, IBA

GO term: DNA strand elongation involved in mitotic DNA replication
Any DNA strand elongation involved in mitotic cell cycle DNA replication.
Identifier: GO:1902983
Synonyms: DNA strand elongation involved in mitotic cell cycle DNA replication
Parent terms: is a DNA strand elongation involved in nuclear cell cycle DNA replication; is a mitotic cell cycle process; part of mitotic DNA replication
